Organism: Homo sapiens
Source: Enrichr library PFOCR Pathways 2023
Set type: genes read from a pathway figure of a published paper
Resource: https://pfocr.wikipathways.org/

Genes (9):
HPGD, LHCGR, PLA2G4A, PTGER1, PTGER2, PTGER3, PTGER4, PTGES, PTGS2

Gene set: PMC6405411 F8
Study: PMC6405411
